Gene set: Digestion of dietary lipid
Species: Homo sapiens
Database: Harmonizome dataset Reactome Pathways 2024
Link: https://reactome.org/PathwayBrowser/#/R-HSA-192456
Set type: pathway
Association: protein-pathway associations from curated pathways
Measurement: association by literature curation

Genes (7):
- CEL (carboxyl ester lipase)
- CLPS (colipase)
- LIPF (lipase F, gastric type)
- PNLIP (pancreatic lipase)
- PNLIPRP1 (pancreatic lipase related protein 1)
- PNLIPRP2 (pancreatic lipase related protein 2 (gene/pseudogene))
- PNLIPRP3 (pancreatic lipase related protein 3)
